Angiodysplasia
Homo sapiens, DisGeNET, all sources

UMLS: C0085411
Class: Disease or Syndrome

Score below 0.1, mostly text-mined (7):
- VWF (von Willebrand factor)
- VEGFA (vascular endothelial growth factor A)
- ACVRL1 (activin A receptor like type 1)
- FGF2 (fibroblast growth factor 2)
- HIF1A (hypoxia inducible factor 1 subunit alpha)
- PTPRF (protein tyrosine phosphatase receptor type F)
- TEK (TEK receptor tyrosine kinase)
